Organism: Danio rerio
Source: Alliance of Genome Resources curated wild-type expression
Aspect: zebrafish anatomy

Genes expressed here (12):
- ascl1a (achaete-scute family bHLH transcription factor 1a): (Gastrula:Bud, RNA in situ) PMID:20463883; (Gastrula:Bud, RNA in situ) PMID:23328254; 1 more
- elavl3 (ELAV like RNA binding protein 3): (Segmentation:10-13 somites, RNA in situ) PMID:11124801
- gfap (glial fibrillary acidic protein): (Segmentation:26+ somites, RNA in situ) PMID:23667670
- hes1 (hes family bHLH transcription factor 1): (Segmentation:26+ somites, RNA in situ) PMID:23667670
- isl1a (ISL LIM homeobox 1a): (Pharyngula:Prim-5, RNA in situ) PMID:24075420
- nanog (nanog homeobox): (Pharyngula:Prim-5, RNA in situ) PMID:27050765
- nes (nestin): (Pharyngula:Prim-5, RNA in situ) PMID:23902762; (Pharyngula:Prim-5, RNA in situ) PMID:27143125; 2 more
- neurog1 (neurogenin 1): (Gastrula:Bud, RNA in situ) PMID:23902762; (Gastrula:Bud, RNA in situ) PMID:23328254; 3 more
- prdm13 (PR domain containing 13): (Larval:Day 5, RNA-seq) PMID:35390279
- ptf1a (pancreas associated transcription factor 1a): (Larval:Day 5, RNA-seq) PMID:35390279
- sox2 (SRY-box transcription factor 2): (Segmentation:14-19 somites, RNA in situ) PMID:38533065; (Pharyngula:Prim-5, RNA in situ) PMID:27050765; 7 more
- sox3 (SRY-box transcription factor 3): (Segmentation:10-13 somites, RNA in situ) PMID:26056731

Further genes annotated to more specific terms (30):
ascl1b, btbd6a, cadm3, crbn, cxcl12a, cxcr4a, cyp19a1b, dla, dlb, dre-mir-107, fbxw7, glula, hepacama, her2, her4.1, hmx3a, id1, kif11, lrp2a, mir9-6, mlc1, nr4a2b, olig2, park7, pax2a,
prdm14, slc1a3a, sox10, sox11a, sox11b

Structure: neuronal stem cell
Identifier: ZFA:0009019
Synonyms: neuronal stem cells
Parent terms: is a anatomical entity; is a multi fate stem cell
Child terms with annotated genes: neuroblast (38)
